# Carbon-sulfur ligases (CSLIG)

Organism: Drosophila melanogaster
Source: FlyBase gene groups

Succinyl-coa synthetases (SUCL) (4):
- ScsbetaG (Succinyl-coenzyme A synthetase beta subunit, GDP-forming)
- Scsalpha2 (Succinyl-coenzyme A synthetase alpha subunit 2)
- Scsalpha1 (Succinyl-coenzyme A synthetase alpha subunit 1)
- ScsbetaA (Succinyl-coenzyme A synthetase beta subunit, ADP-forming)

Fatty acyl-coa synthetases (ACS) (24):
Acsf2, Acsf3, Acsl, Acsx1L, Acsx1R, Acsx2, Acsx3, Acsx4, bgm, CG17999, CG18586, CG3961, CG4563, CG4830, CG5568, CG6178, CG6432, CG8834, CG9993, Fatp1, Fatp2, Fatp3, hll, pdgy

E1 ubiquitin-like activating enzymes (E1) (9):
Uba2 Atg7 Aos1 Uba1 Taf1 Uba3 Uba5 APP-BP1 Uba4

Acetate-coa ligases (ACOAL) (2):
AcCoAS DIP2

Unclassified carbon-sulfur ligases (CSLIG-U) (1):
Aasdh

Identifier: FBgg0000811
Parent terms: subgroup of Ligases (LIG)
Child terms with annotated genes: Succinyl-coa synthetases (SUCL) (4); Fatty acyl-coa synthetases (ACS) (24); E1 ubiquitin-like activating enzymes (E1) (9); Acetate-coa ligases (ACOAL) (2); Unclassified carbon-sulfur ligases (CSLIG-U) (1)
